# U.lp

Organism: Caenorhabditis elegans
Source: WormBase anatomy annotations

cell of pedigree U.lp.

Genes expressed here (1):
- efa-6 (Exchange factor for Arf-6): WBPaper00055285

Identifier: WBbt:0008241
Parent terms: is a linker_killer
